Organism: Homo sapiens
Source: Harmonizome dataset GO Biological Process Annotations 2015
Set type: biological process

Genes (39):
FTMT, PARK7, IFNG, AKT1, NOD2, RFK, FCER2, IL1B, INS, AGT, ABL1, FXN, VDR, CCS, GCH1, SNCA, GDNF, SCARB1, AGTR2, EDN2, RIPK3, CYP27B1, HIF1A, NOS1AP, ATP7A,
FGF23, AGTR1, TNF, TERF2, APOE, EDN1, NPR3, PTK2B, KRAS, TERT, CDH3, ABL2, POR, HTR2B

Gene set: positive regulation of oxidoreductase activity
Any process that activates or increases the frequency, rate or extent of oxidoreductase activity, the catalysis of an oxidation-reduction (redox) reaction, a reversible chemical reaction in which the oxidation state of an atom or atoms within a molecule is altered. (Gene Ontology, GO_0051353)
Link: http://amigo.geneontology.org/amigo/term/GO:0051353
